cytosolic [4Fe-4S] assembly targeting complex
Macaca mulatta, Gene Ontology annotations

A protein complex capable of condensing two 2Fe-2S clusters into one 4Fe-4S center in the cytoplasm and nucleus. In humans it consists of MMS19, CIAO1, CIAO2A/CIAO2B, CIAO3. MMS19, CIAO1 and CIAO2A/CIAO2B form a tight 'core' complex, whereas CIAO3 is an 'external' component of this complex.

Identifier: GO:0097361
Synonyms: CIA targeting complex
Parent terms: is a intracellular protein-containing complex; is a iron-sulfur cluster assembly complex
Aspect: cellular component
Evidence codes: IBA biological aspect of ancestor; IEA electronic annotation

Genes annotated directly (3):
- NDOR1 (NADPH dependent diflavin oxidoreductase 1): part of, IEA
- CIAPIN1 (cytokine induced apoptosis inhibitor 1): part of, IEA
- CIAO1 (cytosolic iron-sulfur assembly component 1): part of, IEA; IBA

Genes annotated directly: part of, IBA; IEA (4):
- CIAO2B (cytosolic iron-sulfur assembly component 2B)
- CIAO3 (cytosolic iron-sulfur assembly component 3)
- CIAO2A (cytosolic iron-sulfur assembly component 2A)
- MMS19 (MMS19 cytosolic iron-sulfur assembly component)
